PARP4
Homo sapiens, Harmonizome dataset Pathway Commons Protein-Protein Interactions

poly (ADP-ribose) polymerase family, member 4. This gene encodes poly(ADP-ribosyl)transferase-like 1 protein, which is capable of catalyzing a poly(ADP-ribosyl)ation reaction. This protein has a catalytic domain which is homologous to that of poly (ADP-ribosyl) transferase, but lacks an N-terminal DNA binding domain which activates the C-terminal catalytic domain of poly (ADP-ribosyl) transferase. Since this protein is not capable of binding DNA directly, its transferase activity may be activated by other factors such as protein-protein interaction mediated by the extensive carboxyl terminus. [provided by RefSeq, Jul 2008] (NCBI Entrez Gene Database, 143)

Link: http://www.ncbi.nlm.nih.gov/gene/143
Set type: interacting protein
Association: protein-protein associations from low-throughput or high-throughput protein-protein interaction data
Measurement: association by data aggregation

Genes (602):
HSP90AA1, UBL4A, MAP2K3, TRUB1, TAF1, MTA2, GSPT1, PLK1, TWF1, CKAP5, HNRNPD, RIF1, NFAT5, SNCA, RBM45, DDX42, RPLP0, RBM14, NELFB, EIF3L, CHD4, TAF9, PICALM, PSMC3, RPL8,
RCOR1, SF3B4, XRCC6, TCP1, SMCHD1, CCT2, SRP19, AFG2B, FKBP4, HNRNPM, XRN2, PKN2, PARVA, YBX3, USP39, PSMD1, RFC3, DHX15, DDX21, NUDC, PABPC1, NCAPH, PRPF19, SETX, CCT5,
RNF2, CHD1L, GATAD2B, RPS18, KIF4A, ARHGEF1, SFPQ, EXOSC6, EIF3M, IQGAP1, TUBB3, HNRNPA3, LRRC40, SMARCB1, SULT1A2, NUP37, RAD18, TLN1, EFTUD2, TUBB4B, COPG2, PUM2, HNRNPF, DMAC2L, ZNF326,
EXOC1, CNOT1, EIF3G, CDK3, HELLS, HIP1R, ZNF638, MAP2K2, RBBP5, TUFM, SNRPD3, SUPV3L1, HNRNPA2B1, SRSF3, RBM4, BRD8, RPL36, MED4, CDK12, RABGGTB, RBBP7, RPS15, NONO, MYH9, PRKAG1,
SMARCA2, SEC23B, EPS8L2, DNM1L, SMARCE1, MCL1, PLRG1, EIF2S1, NCOR1, LRRC47, DMAP1, PAK1, MYO15B, BTAF1, AP3B1, PDCD6IP, RPS14, SMARCAD1, UBR4, CDC27, RPS25, LDLRAP1, BCAS2, ANXA7, THOC1,
PARVB, BDH2, CDKN2AIP, H1-0, RBMX, TSLIG1, DCTN2, PCBP2, TRPS1, GOLGA1, AP1B1, CCT8, RFC5, PRPF8, MORF4L2, CHD8, ILF3, POLR2E, YY1, AQR, PSMC5, RPL4, KPNA1, TIAL1, ZNRD2,
SND1, EHD4, COP1, NRDC, U2AF1, NELFCD, SRSF6, CDC5L, GULP1, EIF3E, STAG1, CCT7, HSPA12A, BUB1, EEF1B2, POLR1C, ARID1A, CDK9, ETF1, HNRNPR, GSDME, ARFGEF2, GCN1, CHD3, FEN1,
SF3B2, GADD45GIP1, HIKESHI, MRE11, MRPL23, GTPBP4, BUB1B, LMNA, SMAD3, NDC80, SRRM1, NFIC, EXOC7, UPF2, RUVBL1, ILK, EXOC5, DDX19B, PSMD12, MDN1, COPG1, RANGAP1, GNA14, CAND1, SHOC2,
DDX3X, SCYL2, CPSF3, LIMD1, HNRNPK, KDM1A, MORF4L1, RPL31, HSPA8, RBM39, EIF2S3, SF3B3, ACTR2, PDLIM7, EIF4A1, PPP2R1B, CSE1L, SMC1A, INTS1, DEPDC7, INTS3, THRAP3, PNN, SARS1, PSMD2,
CCNT1, USP48, DIDO1, RPL7A, CSTF3, HSP90AB1, ALMS1, RPS6KA4, COPS5, ORC3, XPO6, ADNP, PKP3, SYMPK, CTTN, OLA1, RACGAP1, ATRX, EIF3H, ATM, COPB1, AHCY, NSUN5, PSMC4, CAPZA1,
NR2C2, TRIM28, SNRNP200, DRG1, SPTBN1, DCTN1, SMC2, RBM10, OSBPL3, RPS6KB2, DHX8, POLE4, ATR, POLE3, HNRNPA1, BCL7C, RAD50, TBL1XR1, SRP72, UBE2Q1, BRIX1, WDR18, EIF5B, CCT6A, DDX23,
SMN2, AHNAK, MDP1, GTF3C2, SMARCD1, FLAD1, CTNNA1, SUGT1, ARHGEF2, NSF, OXR1, GTF2I, ARL6IP5, SMC4, UBC, HNRNPA0, COPS6, BTF3L4, PFKP, SEH1L, PUF60, SRRM2, NR2F6, GEMIN4, DNM2,
POLD1, NIBAN2, RPL19, NACC1, HLTF, CSK, TUBGCP3, RPL22, TRIP13, KPNA2, DNAJC13, SRP68, PPP2R1A, NFU1, EIF3I, NUP153, SMARCA5, G3BP2, PSMD3, BZW1, KIF21A, FHOD1, BABAM1, ROCK2, DDX1,
RAD21, HDLBP, NUCLEOLIN, NDUFB8, CLP1, NCOR2, TUBA3E, PHGDH, CHERP, DNAJA1, AURKB, DDX39A, SRSF11, EXOSC10, NOLC1, RPL12, PAK4, SMARCC2, UPF1, KIFBP, SRSF1, MYO18A, COPA, RIOK1, SMARCC1,
PSMD13, GAK, TAOK1, WDR33, PBRM1, U2AF2, HTATSF1, FUS, CCT4, EIF3C, AFG2A, MTIF3, CLU, CPNE3, SMC3, SART1, TUBB1, HSPA5, SPTAN1, PTBP1, BAZ1A, TEP1, MATR3, DYNC1LI2, FERMT1,
DPF2, KHDRBS1, DIAPH3, SF3A3, EHD1, RBM15, RFC2, ACTB, MRPL22, EIF3F, TUBG1, BZW2, DSP, NCAPG, HNRNPH1, SUMO2, ABCF3, MAP2K7, KPNB1, UBA5, SNRPB2, SF3A1, SNRNP70, EXOC3, DOHH,
KIF11, EIF4G2, SRSF5, HNF4A, FANCI, TRIP12, ETV6, LRWD1, EPPK1, HSPB1, OXSR1, DDX39B, FOXC1, MAD1L1, HNRNPAB, IPO9, ARCN1, RPL13, FUBP1, DDX19A, RBM17, DHX9, NIPBL, ACOT11, ANLN,
CHEK1, KMT2D, POGZ, VASP, ABCF1, NR2F2, MTRES1, ARF5, EEF1A1, PPP1CA, KTI12, RALY, ELAVL1, API5, SHROOM3, MSH6, CUL1, EML3, GTF3C4, SRP54, ACIN1, CDC23, HBS1L, FASN, COPB2,
EIF3B, EBNA1BP2, APOE, PELP1, NCAPD2, CDC73, EXOC4, KIF2C, HSP90B1, BLM, LUC7L2, MSH2, INTS13, RING1, FIP1L1, PSMC1, PWP1, LIMS1, CAPG, YTHDC2, ORC2, PIK3R4, RFC4, CPSF7, RPL23A,
PAXX, PSMD11, UBE2N, WIZ, DIAPH1, RPS19, SEPTIN9, PLEC, BUB3, MVP, BCLAF1, HNRNPC, HNRNPU, ACTL6A, DDX46, SEC31B, TUBGCP2, CASP7, PRMT1, NT5C, GFER, SNW1, EIF2S2, NDUFB4, PURA,
CHD7, EIF3A, RANBP2, PABPN1, CCNB1, FYTTD1, HDAC2, NUF2, DDX5, PSMC6, NBN, TRAP1, TOX4, EIF4A3, CDC16, EXOC2, CCT3, CPSF4, TUBB, UNC45A, MAGED2, SEPTIN7, OSBPL6, ARAP1, RPS3,
HDAC1, GTF3C3, RTCB, CPSF2, PRPF40A, MIEN1, TAF12, ILF2, EEFSEC, CDK1, POLE, DDX41, EIF3K, MBD3, VBP1, PCF11, ARHGEF12, ANAPC1, SNRNP40, SYNCRIP, UFM1, WAPL, TMPO, THOC2, PRKDC,
DOCK2, SF3B1, CASP3, TTK, SRSF7, IK, HSPD1, ACTR1A, DOCK1, POLR2A, IPO5, UBE2M, INTS12, PAXIP1, PRPF6, VRK1, MLH1, SNUPN, EIF3D, METTL13, VPS33B, DYNC1H1, DDX17, SRSF2, TARDBP,
UCHL5, RUVBL2, ENAH, SQSTM1, TSG101, GTF3C1, CPSF1, NOS2, AURKA, ARF4, PFKM, MLKL, PSMC2, HIRA, KIF27, U2SURP, BOLA2, NUP155, WDR5, HERC2, VIM, RPL3, APBB1IP, COPS3, TUBA4A,
RAE1, GATAD2A
